microRNA set: GO0005667 transcription factor complex
Species: Homo sapiens
Database: miEAA, miRWalk GO mature

microRNAs (208):
hsa-let-7a-5p, hsa-let-7b-5p, hsa-let-7c-5p, hsa-let-7d-5p, hsa-let-7e-5p, hsa-let-7f-5p, hsa-miR-1-3p, hsa-miR-100-5p, hsa-miR-101-3p, hsa-miR-101-5p, hsa-miR-103a-3p, hsa-miR-106b-3p, hsa-miR-106b-5p, hsa-miR-107, hsa-miR-10a-5p, hsa-miR-10b-5p, hsa-miR-122-5p, hsa-miR-1224-3p, hsa-miR-1225-3p, hsa-miR-1226-3p, hsa-miR-1229-3p, hsa-miR-1236-3p, hsa-miR-124-3p, hsa-miR-125a-3p, hsa-miR-125a-5p,
hsa-miR-125b-2-3p, hsa-miR-125b-5p, hsa-miR-126-3p, hsa-miR-1260b, hsa-miR-128-3p, hsa-miR-1301-3p, hsa-miR-130a-3p, hsa-miR-130b-3p, hsa-miR-130b-5p, hsa-miR-132-3p, hsa-miR-134-5p, hsa-miR-135b-5p, hsa-miR-137-3p, hsa-miR-138-5p, hsa-miR-140-5p, hsa-miR-141-3p, hsa-miR-142-3p, hsa-miR-145-5p, hsa-miR-146a-5p, hsa-miR-148b-3p, hsa-miR-149-5p, hsa-miR-150-5p, hsa-miR-151a-5p, hsa-miR-153-3p, hsa-miR-155-5p,
hsa-miR-15a-5p, hsa-miR-15b-5p, hsa-miR-16-5p, hsa-miR-17-5p, hsa-miR-181a-5p, hsa-miR-181b-5p, hsa-miR-181c-5p, hsa-miR-181d-5p, hsa-miR-182-5p, hsa-miR-183-5p, hsa-miR-185-5p, hsa-miR-186-5p, hsa-miR-188-5p, hsa-miR-18a-3p, hsa-miR-18a-5p, hsa-miR-191-5p, hsa-miR-192-5p, hsa-miR-193a-3p, hsa-miR-193a-5p, hsa-miR-193b-3p, hsa-miR-194-5p, hsa-miR-195-5p, hsa-miR-196a-5p, hsa-miR-196b-5p, hsa-miR-197-3p,
hsa-miR-199a-5p, hsa-miR-199b-5p, hsa-miR-19a-3p, hsa-miR-19b-3p, hsa-miR-200a-3p, hsa-miR-200b-3p, hsa-miR-200c-3p, hsa-miR-203a-3p, hsa-miR-204-5p, hsa-miR-205-5p, hsa-miR-208a-3p, hsa-miR-20a-5p, hsa-miR-20b-5p, hsa-miR-21-5p, hsa-miR-210-3p, hsa-miR-211-5p, hsa-miR-214-3p, hsa-miR-215-5p, hsa-miR-216a-5p, hsa-miR-217-5p, hsa-miR-218-5p, hsa-miR-22-3p, hsa-miR-221-3p, hsa-miR-222-3p, hsa-miR-223-3p,
hsa-miR-224-5p, hsa-miR-23a-3p, hsa-miR-23a-5p, hsa-miR-23b-3p, hsa-miR-24-3p, hsa-miR-25-3p, hsa-miR-26a-5p, hsa-miR-26b-5p, hsa-miR-27a-3p, hsa-miR-28-5p, hsa-miR-296-3p, hsa-miR-29c-3p, hsa-miR-301a-3p, hsa-miR-302a-3p, hsa-miR-302b-3p, hsa-miR-302d-3p, hsa-miR-30a-3p, hsa-miR-30a-5p, hsa-miR-30b-5p, hsa-miR-30c-5p, hsa-miR-30d-5p, hsa-miR-30e-5p, hsa-mir-31, hsa-miR-31-5p, hsa-miR-32-5p,
hsa-miR-320a-3p, hsa-miR-320b, hsa-miR-320c, hsa-miR-324-3p, hsa-miR-324-5p, hsa-miR-326, hsa-miR-328-3p, hsa-miR-331-3p, hsa-miR-335-5p, hsa-miR-339-5p, hsa-miR-33a-5p, hsa-miR-340-5p, hsa-miR-342-3p, hsa-miR-346, hsa-miR-34a-5p, hsa-miR-34b-3p, hsa-miR-34b-5p, hsa-miR-34c-5p, hsa-miR-361-5p, hsa-miR-365a-3p, hsa-miR-373-3p, hsa-miR-374a-5p, hsa-miR-374b-5p, hsa-miR-375-3p, hsa-miR-376a-3p,
hsa-miR-378a-3p, hsa-miR-421, hsa-miR-423-3p, hsa-miR-424-5p, hsa-miR-425-5p, hsa-miR-429, hsa-miR-449a, hsa-miR-449b-5p, hsa-miR-454-3p, hsa-miR-455-3p, hsa-miR-483-3p, hsa-miR-484, hsa-miR-494-3p, hsa-miR-495-3p, hsa-miR-499a-5p, hsa-miR-500a-5p, hsa-miR-504-5p, hsa-miR-505-3p, hsa-miR-505-5p, hsa-miR-519c-3p, hsa-miR-520h, hsa-miR-522-3p, hsa-miR-532-3p, hsa-miR-532-5p, hsa-miR-548a-3p,
hsa-miR-559, hsa-miR-574-5p, hsa-miR-590-3p, hsa-miR-615-3p, hsa-miR-625-5p, hsa-miR-629-5p, hsa-miR-630, hsa-miR-652-3p, hsa-miR-657, hsa-miR-661, hsa-miR-671-5p, hsa-miR-7-5p, hsa-miR-744-5p, hsa-miR-760, hsa-miR-765, hsa-miR-766-3p, hsa-miR-769-3p, hsa-miR-769-5p, hsa-miR-874-3p, hsa-miR-877-3p, hsa-miR-877-5p, hsa-miR-885-5p, hsa-miR-9-5p, hsa-miR-92a-3p, hsa-miR-92b-3p,
hsa-miR-93-3p, hsa-miR-93-5p, hsa-miR-935, hsa-miR-940, hsa-miR-941, hsa-miR-96-5p, hsa-miR-98-5p, hsa-miR-99a-5p
